Organism: Homo sapiens
Source: Enrichr library BioPlex 2017
Set type: proteins that physically interact with the named protein or belong to its complex
Resource: http://bioplex.hms.harvard.edu/

Genes (35):
ARRDC3, ASIC1, CASP8, CKAP4, DDR1, FADD, FGFR1, FLVCR1, FYN, GINM1, HEPACAM2, IFNGR1, IL1R1, LAPTM4B, LRRIQ1, LTBR, MFAP3, MICA, NDFIP1, PTRH2, RNF11, RNF149, SCAMP1, SLC15A4, SLC1A1,
SLC20A1, STX3, TMEM214, TMEM223, TMEM231, TNFRSF10A, TNFRSF13B, TSPAN3, UGCG, VAMP3

Set: TNFRSF10B
